Organism: Homo sapiens
Source: Enrichr library DepMap CRISPR GeneDependency CellLines 2023
Set type: genes whose CRISPR knockout reduces the fitness of a cancer cell line
Resource: https://depmap.org/

Genes (482):
GMNN, BTAF1, RPL15, RSRC2, ESR1, MLX, GOLGA8R, DND1, TEFM, ATP5MC2, RNF40, IMPDH2, KRT8, PRDM10, HIKESHI, OST4, FARS2, THAP5, HSD17B10, CAD, SPICE1, COX4I1, BRAP, GOLGA6D, COG2,
POM121, TUBD1, SLC25A26, ARID2, UAP1, MRPS28, CASC3, NSMCE2, EFR3A, RNASEK, REXO1, EP300, DHX35, DDX1, CLUH, EXOC2, RPL21, NACA2, PGM3, EEF1A1, FOXO3B, HEXIM1, MT2A, CCDC12, RRP36,
PPP2R2A, CAB39, NXT1, BRD2, WDR36, SHOC2, B3GNT2, SOWAHC, SLC4A7, SEPHS2, EIF3K, KRTAP21-1, TMEM242, SUMO2, TRMT10C, NDE1, RBM12, ACTR5, MRPS17, QRSL1, TIGD1, GIGYF2, LCE1F, ASH1L, PSTK,
RRAGC, RELA, PRPF39, TEDC2, SUCLA2, PDE12, EIF3L, CHD8, SMARCA4, MGAT2, FCHO2, C9orf78, CD46, NFYA, AMY2A, RTRAF, CSNK2A1, ERBB2, RBM15, BIRC6, HNRNPA2B1, GART, STRIP1, TTC5, CTDNEP1,
SPTLC2, RPL6, MRPL16, ENDOG, METTL1, SCNM1, SRRD, ORC3, VPS45, MSL1, MRPS27, RPL23A, MRPL3, TEN1, RGP1, MRPL2, SPPL3, SPTSSA, TUBE1, NSMCE1, SOX9, PPP6C, ZFP36L1, TRAPPC2L, PFDN4,
GNAQ, RPL13A, ARMC5, RFK, THOC6, DSCC1, VPS16, NFRKB, VEZF1, LENG1, NUP37, EARS2, DDA1, HBS1L, DHX30, MRPS31, CMC1, POT1, RBM10, EEFSEC, BRI3, STXBP3, RNF31, NDUFA13, KLF5,
MRPS6, PRCC, PIGS, CEP350, GPI, SKIC3, SKIC2, RIC8A, RPSA, PTMS, PAX8, PPCS, INTS13, DROSHA, SCAF1, AARS2, UCHL5, PTBP1, RTTN, COG7, DNLZ, SPATA31A7, ASPM, DNAJC19, GATB,
CTC1, MCMBP, CROCC, VPS53, DIS3L, PIK3R4, ADAT2, PC, ASCC3, ERCC6L, RPL35A, ZNF91, SLC7A5, TAF11, ADAT3, SYNCRIP, BRAT1, FRG1, BCL9, EIF5AL1, RPP25L, ZC3H13, IMMT, CEP85, NONO,
CRK, SDHB, RBM18, CSNK2A3, NUP58, ITGB1, H3-3B, PARS2, ICE2, MRPS26, PQBP1, FOSL1, KPNA2, HK2, DDX39A, IST1, UBR5, NACC1, TUT7, UBB, PFAS, SAP130, KAT7, IDH3A, AHCYL1,
RPIA, COG6, NUP188, FPGS, TFPT, GLS, YAP1, ARHGAP29, DOT1L, SCAF4, TXNRD1, JMJD6, ATP5MC1, LARS2, MBNL1, MRPS30, JUNB, SLC2A1, MATR3, MTHFD1, CPAP, HSP90AA1, AURKAIP1, PITRM1, MRPS18B,
VPS52, MGAT1, H2AC7, TAFAZZIN, DLST, GON4L, ATXN7L3, KAT6A, H2AC25, COA5, NASP, HECTD1, SNRNP48, RARS2, SVBP, ARTN, TAF13, TMCO6, PDCD5, H2BC3, CHTF18, AMBRA1, SNRPA, PRRC2A, EXOC8,
KDM8, TEDC1, TIPARP, HSF1, DICER1, LRRC37A3, RPL36A, POLG, HAP1, FBXO11, FAM50A, CCNC, PRORP, TMEM127, STX4, TUBB4B, CFDP1, ARHGAP11A, LCE1B, HNRNPA1, TMEM165, IRF2BP2, EIF4E2, FCGR1A, HEATR6,
RPS10, ZNF143, TWNK, GTF2H5, FUBP1, TRMT61A, MIMS1, TIMM8A, CERS2, CNOT11, SLC39A9, DPM3, QRICH1, OTUD5, WDR4, EIF5B, GOLGA8N, CDC42SE1, GUCA2A, DCP2, AP2A1, DOLK, KMT2D, NRDC, SPAG5,
ENO1, RAB6A, NAA35, ZNHIT1, MRPS9, CXCL1, CNOT9, TMEM41B, WDR73, CEP43, LAGE3, MIOS, EMC1, UQCC3, VPS54, ILK, TKT, TUFM, MED7, PIK3CA, TSEN34, CARM1, BAP1, MRPS7, MRPL28,
MBTPS2, RRN3, PDS5A, TLN1, GLMN, UBA6, ISCA1, UNC50, CAND1, DIAPH1, CXCL2, MEN1, DNAJA1, TIPRL, CEP135, NSMCE4A, TAF1D, PPP1R35, MRPS15, C9orf57, ETNK1, NSRP1, PTTG1, ATP5MG, NCOA5,
UQCRB, HMGN1, GLRX3, LUC7L2, DNAJB12, C18ORF21, SNRPD3, ANKRD17, PRKRIP1, WDR70, UBE2V1, LSM12, ANAPC13, NUP35, FH, UBE2S, KATNB1, EPOP, MRPL14, MTF1, SLC25A38, SMG1, MRPS25, RPL7L1, FOXK1,
NUTM2A, SP1, BRPF1, C1QBP, MRPL9, IGF1R, ZNF511, PSMG1, SETD2, PNISR, AGAP9, INTS14, MEAF6, RPS2, CWC25, KMT2A, NAF1, ATXN10, DRAP1, RAB10, BARD1, NDUFB1, MRE11, KIF14, ATIC,
MED10, HUS1, LCE2C, RPRD2, MCTS1, MRPS35, WARS2, HNRNPA1L2, MRPL23, TPRKB, CCDC6, EDC4, RIF1, CHTF8, ZFC3H1, ADSS2, ATP5PF, LEMD3, NCOR1, NIPBL, WWTR1, UTP14A, USB1, KCTD5, TRNAU1AP,
MRPL19, UGP2, LAMTOR4, MRPL12, BET1, PDCL, NME2, C17orf58, ERBB3, KMT5B, COASY, INTS4, VCL, CBLL1, NCOA4, COG4, SLC3A2, ARPC2, CIT, MRPS2, FLII, YWHAZ, VEZT, ZRANB2, MED19,
SUZ12, TNPO1, TMX2, ELOA, NAMPT, DPY30, TM9SF2

Gene list: PEO1
